Factor: Srf (serum response factor)
Species: Mus musculus
Database: ChIP-Atlas target genes
Method: ChIP-seq peaks within 1 kb of the transcription start site, averaged over public experiments; at most 1,000 genes are listed

Genes ranked by mean peak score (1000):
Zswim6, Map3k14, Mpdu1, Actb, Egr1, Dusp5, Homer1, Ubald1, Gga1, Bcl2l12, Mob3a, Izumo4, Siral2, Mcl1, Atp6v0d1, Egr2, Vcl, Vdac2, Arc, Anxa7, Wdr1, Pdlim5, Cdc73, Nr4a1, Lima1,
Srf, Pitpna, Myl12a, Mideas, Klf7, Abracl, Tpm1, Gm2237, Cstf3, Cldn12, Ing2, Sf3b2, Arid3b, Stxbp3, Myl6, Nolc1, Anapc15, Fosb, Rsu1, Msh3, Dhfr, Myh9, Grk6, Smc1a, Ribc1,
Rnd3, Cald1, Zfp408, Rpl10, Tle4, Dgkh, Rccd1, Mbnl1, Cap1, Per1, Gm3636, Rfx1, Rexo1, Dstn, Tada3, Arpc4, H3c3, H2bc3, Actr3, Glipr2, Hoxa5, Dipk2a, Rcn2, Fos, Micos13,
Mcm10, Naca, Yaf2, Atf3, Prkab2, Tars1, Sec61a1, D2hgdh, Shmt1, Wwtr1, Pdcl3, Chfr, Cirbp, Cox20, Med7, Rundc1, Ptges3l, Egr3, Birc6, Utp3, Ier2, Filip1l, Tomt, Lamtor1, Pfkfb3,
Akr1b10, Csnk1g2, Mettl23, Tmem123, Rras, Cnn2, Gins4, Nr1d1, Asph, Rheb, Alpk1, Fosl2, Rab5if, Dipk1a, Sik1, Gstp1, Oasl1, Plekhg2, Prdm9, Zcwpw2, Azi2, Polr2h, Kyat1, Stk36, Rnf25,
Pot1a, Stil, Adprs, Zfp869, Taf5, Ctdsp1, Clcn2, Traf5, Pakap, Lmna, Rab11b, Rnf5, Myo1e, Fhl2, Nudt15, Slc9a1, Nipsnap2, Pih1d1, Aldh16a1, Nbn, Ncoa7, Anxa5, 1810062G17Rik, Rpl10a, Mblac1,
Zfp871, Sinhcaf, H3c11, Nfil3, Lix1l, Med4, Acta2, Blvrb, Hrob, Msrb3, Ralb, Ruvbl2, Gys1, Fosl1, Sh3glb1, Tesk1, Slc25a42, Glipr1, Rad54l, Gapdh, Zfp644, Capzb, Asmt, Myl9, Mettl21a,
Pgk1, Rspry1, Gng11, Ubxn6, Zyx, Ghdc, Actg1, Eif3h, Hjurp, A730008H23Rik, Wdr75, Ubr2, Brpf1, Huwe1, Aip, Dhx8, Fermt2, Zfp955a, Mapk14, Tox4, Rab2b, Hdgfl2, Atp5mc2, Tuft1, Bet1,
Adrm1, Zfp955b, Mapre1, Rapgef1, Exd1, Chp1, Cdc14b, Ldb3, Vps13d, Nsfl1c, Golph3l, Ndufv2, Tagln, Meis1, Lmcd1, Ctsa, Gins2, Top1mt, Adpgk, Caprin1, Tmem87b, Oxct1, Schip1, Hacd1, Neurl2,
Pdlim7, Wrap53, Trp53, Zfp189, Mrpl50, Ranbp2, Rilp, Rbm17, Zfp760, Dynlt5, Plin3, Abhd10, Snx17, Eif2b4, Nmt1, Rhoc, Nr2f6, Stard3nl, Rpl26, Glce, Hsbp1, Desi2, Zswim4, Txndc11, Micall2,
Sh3gl1, Lmbr1l, Ctnnd1, Camta2, Mlst8, Ost4, Mthfr, Clcn6, Mapkapk2, Cbr2, Gcnt2, Mospd3, Polrmt, Kifc5b, Sap30bp, Recql5, Pcif1, Zfp322a, Ndufs1, Eef1b2, Gm3696, Septin2, Hdlbp, Vps18, Gnpnat1,
Cuedc2, Myadm, Atg101, Ralgapa2, Vps36, Nedd1, Atosb, Lpp, Rnf216, Fam53c, Rev3l, Ankrd39, Comtd1, Kdm3b, Dnajc11, Etfrf1, Dnai7, Shoc2, Bbip1, Snrnp35, Spindoc, Rock1, Ippk, Psma1, Rps29,
Proser3, Hspb6, Man2b2, Polr2j, Nnt, Hif1an, Rnf34, Rdh13, Denr, Slc25a25, Mrps14, Ctnnbl1, Gaa, Erlec1, Asb3, Rpl5, Gm3264, Prune2, Rapgef6, Mettl25, Ccdc59, LOC114841036, Fkbp2, Ddx47, Gm13285,
Slc17a5, Nop14, Grk4, Hoxc5, Gm13290, Gm13289, Cherp, Ccdc110, G3bp2, Wdr70, Ptger4, Itprip, Pkm, Mettl17, Cilk1, Mark2, Cpsf1, Irak2, Lsm11, Usp37, Cnot9, Pygb, Psmd8, Mtmr6, Fitm2,
Vwa1, Tstd3, Ahcyl2, Cdiptos, Cdipt, Sgk1, Piezo1, Pex2, Ebf3, Bambi, Sdhaf3, Sars2, Mrps12, Usp22, Atp5mj, Setmar, Ddx24, Wiz, Zfp628, Ddx18, Pafah2, Ndufv1, Kifc1, Spag7, Triqk,
Snrpd2, Qpctl, Mrpl34, Gm3667, AW549877, Gm13288, Copg1, Get1, Galt, Specc1, Ube2d3, Gorasp2, Med23, Myom1, Egr4, Actr1a, Ap2b1, Clpb, Gstm1, Snd1, Trappc11, Rwdd4a, Ppfia4, Rrp1, Wdr37,
Mtres1, Sin3b, Tmem260, Picalm, Oas1c, Oas1b, Stat3, Smim12, Cav1, Oat, Txndc17, 4933427D14Rik, Pja2, Stag1, Tcerg1, H13, Ift38, 1700037C18Rik, Abhd8, Pabpc4, Eef1g, Myl3, Rint1, Rplp0, Lingo1,
Cep120, Diaph1, Calhm5, Mterf1a, Endov, Snx18, Agpat4, Nus1, Psmd3, Psme3ip1, Nol11, Ccdc124, Aaas, Angel2, Fam98a, Wdfy2, Rock2, Vps52, Rps18, Cs, Kxd1, Wdr89, Rsad1, Ppm1b, Dpp3,
Utp25, Rars1, Gm3739, Ppme1, C2cd3, Rps17, C2cd5, Chchd3, Eif2s1, Atp6v1d, Strip1, Lmtk2, Lims1, Ddx41, Phrf1, Pkn3, Nrep, Sike1, C1qbp, Pdrg1, Chd8, Coro1c, Itga1, Togaram1, Klhl28,
Tmem167b, Ddx46, Cnn1, Unc45a, Noc3l, Eml1, Dbp, Amz2, Mrps33, Rpp14, Htd2, Sh3bgr, Snx14, Dusp23, Abhd18, Amn1, Gm10406, Lyrm1, Dcun1d3, Psmc6, Opa3, Tedc1, Hk1, Gm13287, Ints1,
Cox19, Btrc, Mapk8ip3, Slc39a13, Ckm, Kdm5c, Tm2d1, Cacybp, Actc1, Exosc8, Alg5, Mterf1b, Rnf14, Nup107, Nob1, Api5, Trappc3, Cfl1, Fam149b, Ecd, Clcn4, Dpp8, Creld1, Akap12, Zfand6,
Shld2, Glud1, Smarcal1, Psmd6, Gpr137, Bad, Srp9, Ckap2l, Itsn1, Cryzl1, Cox14, Slc1a4, Rps3a1, Ehbp1l1, Wdr18, Arl8b, Tent5b, Dennd10, Trio, Ngdn, Cbl, Pfkm, Mien1, Snrpd1, Skap2,
Ppif, Mrpl39, Thap11, Slc48a1, Samd4b, Gmfg, Aldh18a1, Hmg20b, Apba1, Tbc1d15, Dennd6b, Mlf2, Gtf2h2, Prelid3b, Dnpep, Rps19, Vps35l, Eif3f, Fam133b, Otud6b, Pfdn4, Tpr, Odr4, Crls1, Ankrd42,
Rpl24, Dhrs13, Prkag2, Fmnl3, Wdr12, Carf, Cog2, Kptn, Gm13275, Psmc4, Ltbp2, Sys1, Fis1, Crem, Cdv3, Tle3, Mnd1, Ndufa6, Cmpk1, Asb6, Pop7, Kmt2b, Rpl27, Ints7, Dtl,
Ciao3, Timmdc1, Abtb1, Sf3a3, Matcap2, Ndufb10, Tmem106c, Pex5, Ing5, Meak7, Rab40c, Capn15, Abca3, Abca17, Cops7a, Txnl1, Mafa, Ppard, Rpl37, Gm13272, Tmem63a, Acin1, 1700123O20Rik, Slc3a2, Agfg1,
Myo9b, Haus8, Tmem170, Cnnm2, Smc3, Lsm5, Pak1ip1, Nae1, Ca7, Dusp7, Rpl22, Cdk11b, Hip1, Vgf, Psmb3, Gemin4, Dbil5, Ndufaf4, Adck5, Ndufs2, Grpel2, Oaz1, Gins3, Wdr38, Stk11,
Dact3, Snrpd3, Gucd1, Nkiras2, Dtwd2, Parl, Aanat, Pds5b, Slx1b, Bola2, Fam178b, Uckl1, Mrpl21, Ighmbp2, Gadd45g, Ifnz, Plcd3, Acbd4, Kif1b, Aars2, Rtn4r, Zeb1, Dmd, Palb2, Dctn5,
Dhx30, Synm, Pomt1, Pkd1, Slc8b1, Prpf19, Dctpp1, Mrpl45, Gm13276, Crocc, Cenpx, Lmod1, Atad2b, Acta1, Tmem134, Mrps16, Tsacc, Cct3, Tspan2, Sugct, Mplkip, Lman2, Dpm2, Trex1, Cdkn1b,
Zfp638, Ube2j2, Aurkaip1, Wdpcp, Mdh1, Lrrc59, Dynlt2a2, Dynlt2a3, Aco1, Mrpl11, Bag2, Tpm2, Pafah1b2, Got2, Zfp7, Ap5s1, Rbm48, Pex1, Tcte3, Vma21, Trpc4ap, Garem1, Casp2, Wdr93, Pex11a,
Gpr108, Ern1, Taok3, Pcbp2, Sh3kbp1, Cactin, Gmeb2, Tsfm, Dync2i2, Pstk, Dhcr7, Tfeb, Carm1, Colgalt1, Slc35b2, Tbx18, Nabp2, Ntn5, Ahcyl1, Ark2n, Fbxo7, Hdac4, Extl3, Myo1c, Ap3d1,
Ing4, Cnep1r1, Ppia, Tmem270, Rrp9, Parp3, Xrcc6, Desi1, Lrrc45, Pip5k1c, Snrpe, Ocel1, Ep400, Tmbim4, Septin7, Nme1, Exosc6, Arln, Atox1, Med20, Gm20517, Bysl, Abhd17a, Esco1, Sh2b3,
Ppp4r3b, Usp5, Cdca3, Mapk9, Dync1li2, Uchl5, Ro60, Meaf6, Nars1, N4bp2l2, Psmd1, M6pr, Chd9, Hsd3b7, Adsl, Prkcsh, Nsmce4a, Odad3, Rab27a, Scrn3, Cirsr, Yars1, S100pbp, Mrtfa, Tbc1d14,
Snapin, Sypl1, Cstf1, Aurka, Mrpl17, Secisbp2, Pex7, Rpl38, Ptcd1, Cpsf4, Cyp46a1, Mrpl44, Tnfaip3, Zfp398, Rhot1, Ttc5, Pagr1a, Megf8, Eif4g2, Npc1, Gm33933, Tmem242, Lsm4, Ess2, Clu,
Sik3, Crbn, Plekho2, Vta1, Snai2, Myo18b, Nup133, Zfp90, Smyd4, Rpa1, Gfm1, Trub2, Det1, Tram1, Stat6, Jph2, Gprasp1, Armcx5, Ggct, Kbtbd3, Dop1b, Aasdhppt, Klhdc10, Ift172, Rhoj,
Adamts17, Zfp473, Vrk3, Cdk9, Tmed4, Yju2b, Dagla, Tnnc1, Aldh4a1, Zfp54, Mcm5, Nphp3, Zfp36, Skic2, Nelfe, Cct8, Pced1b, Gm3488, Amigo2, Def8, Etf1, Rcsd1, Ndufaf3, Uchl3, Mdm2,
Nudt5, Cdc123, Ermardl1, Lig4, Inpp5e, Erlin2, Tspan14, Scai, Uqcrc1, Kifap3, Plec, Snx11, Entpd1, Rpl36, Gm3752, Tssc4, Wdr41, Tppp, Arhgef1, Prkra, Hspbp1, Ap4e1, Stx16, Lamtor4, Pigc,
4930558K02Rik, Kazald1, Col23a1, Tctn3, Dedd, Exoc2, Bcl2l1, Ift46, Ermard, Tnnt2, Uvrag, Ndufc1, Rabggta, Ddx17, Ralgapb, Pgam5, Add3, Rab12, Cep164, Pigo, Fbxo30, Rpsa, Fh1, Nomo1, Nsun3,
Rffl, Rpl9, Lias, Lsg1, Slc30a5, Gna12, Sufu, Bms1, Fsd2, Ccdc9, Apmap, Tamm41, Nifk, Cnot10, Lemd2, Ints14, Mettl14, Stip1, Ccdc126, Scnn1g, Nol7, Fem1a, Mydgf, Alyref2, Abt1,
Trappc5, Ndufb7, Hook2, Kdm1a, Tsen54, Caskin2, Map3k3, Asb2, Rpl13a, Xtbd1, Fyco1, Ermardl2, Dcp1b, Gm9222, Mtrf1l, Mrpl38, Rae1, Ago1, Cpne8, Os9, Rab32, Rps14, Rab3ip, Nudt8, Gbp3,
Faap20, Traf6, Qars1, Dgat1, Tgif1, Smpd3, Gosr1, Flad1, Zfp568, Exosc4, Ext2, Eif3g, Scap, Gm3173, Rbm4b, Ptma, Jrk, Lonp2, Nudt3, Haspin, Myrf, Faf2, Ston1, Txnip, Marf1
